Structure: Caappv
Species: Caenorhabditis elegans
Database: WormBase anatomy annotations
Description: post-embryonic cell of pedigree Caappv
Identifier: WBbt:0007105
Parent terms: is a post-embryonic cell

Genes expressed here (1):
- hlh-14 (Helix-loop-helix protein 14): WBPaper00039776
